Gene set: decreased igg2c level
Species: Mus musculus (genes given as human orthologs)
Database: Harmonizome dataset MPO Gene-Phenotype Associations
Description: less than normal immunoglobulin class G2c level (Mammalian Phenotype Ontology, MP_0008897)
Link: http://www.informatics.jax.org/searches/Phat.cgi?id=MP:0008897
Set type: phenotype
Association: gene-phenotype associations from phenotyping studies of knockout mice
Measurement: association by various assays depending on phenotype

Genes (7):
- IGHG1 (immunoglobulin heavy constant gamma 1 (G1m marker))
- BATF (basic leucine zipper ATF-like transcription factor)
- CD79A (CD79a molecule)
- CR2 (complement C3d receptor 2)
- CARD11 (caspase recruitment domain family member 11)
- ICOS (inducible T cell costimulator)
- CD36 (CD36 molecule (CD36 blood group))
